Organism: Homo sapiens
Source: Enrichr library Virus-Host PPI P-HIPSTer 2020
Set type: human proteins that interact, or are predicted to interact, with a virus or viral protein
Resource: http://phipster.org/

Genes (55):
C4BPA GRB2 SELL SRC C2 LAMA2 CFB MASP2 CFHR4 CD46 SFN SELE SRPX ATP1B1 STAT3 EP300 CSMD1 SELP TRIM28 SUSD4 CFH SEZ6L2 CD101 FN1 LILRB2
SUSD1 ATM TPO VCAM1 ELAVL1 CD55 APP YWHAZ SVEP1 SRPX2 CFHR5 CSNK2A1 YWHAQ VCP PAPPA2 YWHAG CD8A ICAM1 NPM1 YWHAH SUSD5 BAG3 STAT1 YWHAE SEZ6L
C1S CSMD3 CSMD2 UBC YWHAB

Gene list: Human cosavirus B VP2
